leukocyte chemotaxis involved in inflammatory response
Gallus gallus, Gene Ontology annotations

The movement of an immune cell in response to an external stimulus contributing to an inflammatory response.

Identifier: GO:0002232
Parent terms: is a leukocyte migration involved in inflammatory response; is a leukocyte chemotaxis
Aspect: biological process
Evidence codes: IEA electronic annotation; TAS traceable author statement

Genes annotated directly (3):
- ALOX5 (arachidonate 5-lipoxygenase): involved in, IEA
- IL8L2 (interleukin 8 like 2): involved in, TAS PMID:16430960
- NINJ1 (ninjurin 1): involved in, IEA
